Phenotype: protein/peptide accumulation: decreased (sirolimus)
Species: Saccharomyces cerevisiae S288C
Database: Saccharomyces Genome Database phenotype annotations
Parent terms: is a protein/peptide accumulation: decreased

Genes whose perturbation gives this phenotype (2):
- SCH9 (serine/threonine protein kinase SCH9): activation, classical genetics, rapamycin induction of Tma17p is reduced in the sch9 constitutively active mutant PMID:38949052
- SUI2 (translation initiation factor eIF2 subunit alpha): dominant negative, classical genetics, rapamycin induced general control depression response impaired; sirolimus is rapamycin PMID:12654728
